LINC02003
Homo sapiens, Enrichr library lncHUB lncRNA Co-Expression

Set type: genes whose expression correlates most with the named gene across public RNA-seq samples
Resource: https://amp.pharm.mssm.edu/lnchub/

Genes (100):
ADGRA3 AGBL5 ANKRD45 ARL4C B4GALT5 BLACAT1 C1GALT1C1L C9orf50 CCDC89 CDH2 CDH6 CERS1 CLCF1 CLU CNN3 CNR1 CRB2 CREB5 CSTPP1 CTXN1 DBX2 DENND2A DHX40 DNAAF19 DNALI1
DOK5 DPY19L1 DTNA EFHC2 EMX2 EPCIP ERI3 FAM171A2 FAM181A FAM187A FAM227A FAM90A1 FIGN FIGNL2 FJX1 FZD3 GDF1 GFAP GPR39 HEPACAM HRH1 IFT22 IFT56 IQCJ-SCHIP1 ITGB8
KHDC1 LEMD1 LYPD1 LZTS3 MDH1B MEX3A MLC1 MLF1 MSI1 MT3 NEK11 NT5M ORC4 PARS2 PCDHB1 PON2 POU3F2 POU3F3 PRR7 PRTFDC1 PSRC1 RCN2 RFX4 RHEB RPGRIP1L
SCARA3 SCHIP1 SCRN1 SEPTIN7 SIPA1L1 SLC1A3 SOX12 SOX9 SPATA12 SPON1 SPP1 SRSF12 STK36 TIGD4 TMEFF1 TMEM139 TMEM231 TRIM47 TUBA1A TUBB2B UBE2E3 VPS37D WLS YBX1 ZSWIM4
